GO term: morphogenesis of an epithelium
Species: Bos taurus
Database: Gene Ontology annotations
Description: The process in which the anatomical structures of epithelia are generated and organized. An epithelium consists of closely packed cells arranged in one or more layers, that covers the outer surfaces of the body or lines any internal cavity or tube.
Identifier: GO:0002009
Synonyms: epithelium morphogenesis
Parent terms: is a tissue morphogenesis; part of epithelium development
Child terms with annotated genes: morphogenesis of a polarized epithelium (18); morphogenesis of an epithelial sheet (21); morphogenesis of an endothelium (5); morphogenesis of embryonic epithelium (26); morphogenesis of follicular epithelium (1); epidermis morphogenesis (8); convergent extension (3); epithelial tube morphogenesis (84); morphogenesis of an epithelial fold (1); dichotomous subdivision of an epithelial terminal unit (1); prostate gland epithelium morphogenesis (1); morphogenesis of a branching epithelium (28); renal vesicle morphogenesis (4); nephron epithelium morphogenesis (27); thymus epithelium morphogenesis (1)
Aspect: biological process
Evidence codes: IBA biological aspect of ancestor; IEA electronic annotation

Genes annotated directly: involved in, IBA (25):
- DAG1 (dystroglycan 1)
- GREB1 (growth regulating estrogen receptor binding 1)
- KRT10 (keratin 10)
- KRT12 (keratin 12)
- KRT13 (keratin 13)
- KRT14 (keratin 14)
- KRT17 (keratin 17)
- KRT19 (keratin 19)
- KRT20 (keratin 20)
- KRT23 (keratin 23)
- KRT24 (keratin 24)
- KRT25 (keratin 25)
- KRT26 (keratin 26)
- KRT27 (keratin 27)
- KRT28 (keratin 28)
- KRT35 (keratin 35)
- KRT36 (keratin 36)
- KRT37 (keratin 37)
- KRT39 (keratin 39)
- KRT40 (keratin 40)
- KRT42 (keratin 42)
- KRT9 (keratin 9)
- SOX10 (SRY-box transcription factor 10)
- SOX8 (SRY-box transcription factor 8)
- SOX9 (SRY-box transcription factor 9)

Genes annotated directly: involved in, IEA (4):
- MEGF8 (multiple EGF like domains 8)
- LAMA5 (laminin subunit alpha 5)
- TIMELESS (timeless circadian regulator)
- LAMA1 (laminin subunit alpha 1)

Further genes annotated to more specific terms (124):
- ACTB (actin beta)
- ACTG1 (actin gamma 1)
- ACVRL1 (activin A receptor like type 1)
- ADAM17 (ADAM metallopeptidase domain 17)
- AIRE (autoimmune regulator)
- ARHGAP12 (Rho GTPase activating protein 12)
- ARHGAP35 (Rho GTPase activating protein 35)
- BMP4 (bone morphogenetic protein 4)
- BMP7 (bone morphogenetic protein 7)
- BSG (basigin)
- BTBD7 (BTB domain containing 7)
- CCDC40 (coiled-coil domain 40 molecular ruler complex subunit)
- CD44 (CD44 molecule)
- CDC42 (cell division cycle 42)
- CELSR1 (cadherin EGF LAG seven-pass G-type receptor 1)
- CITED1 (Cbp/p300 interacting transactivator with Glu/Asp rich carboxy-terminal domain 1)
- COL5A1 (collagen type V alpha 1 chain)
- CSNK2B (casein kinase 2 beta)
- CTNNB1 (catenin beta 1)
- CTSH (cathepsin H)
- DDR1 (discoidin domain receptor tyrosine kinase 1)
- DEAF1 (DEAF1 transcription factor)
- DLL1 (delta like canonical Notch ligand 1)
- DNAAF1 (dynein axonemal assembly factor 1)
- DSC1 (desmocollin 1)
- DVL1 (dishevelled segment polarity protein 1)
- DVL2 (dishevelled segment polarity protein 2)
- EDNRA (endothelin receptor type A)
- ENG (endoglin)
- FAT4 (FAT atypical cadherin 4)
- FGF1 (fibroblast growth factor 1)
- FGF10 (fibroblast growth factor 10)
- FGF2 (fibroblast growth factor 2)
- FLRT3 (fibronectin leucine rich transmembrane protein 3)
- FOXH1 (forkhead box H1)
- FUZ (fuzzy planar cell polarity protein)
- GATA3 (GATA binding protein 3)
- GATA4 (GATA binding protein 4)
- GDF2 (growth differentiation factor 2)
- GJA1 (gap junction protein alpha 1)
- GREM1 (gremlin 1, DAN family BMP antagonist)
- HBEGF (heparin binding EGF like growth factor)
- HES1 (hes family bHLH transcription factor 1)
- HOXA11 (homeobox A11)
- HS3ST3A1 (heparan sulfate-glucosamine 3-sulfotransferase 3A1)
- HS3ST3B1 (heparan sulfate-glucosamine 3-sulfotransferase 3B1)
- IFT54 (intraflagellar transport 54)
- IHH (Indian hedgehog signaling molecule)
- INTU (inturned planar cell polarity protein)
- IRX1 (iroquois homeobox 1)
- IRX2 (iroquois homeobox 2)
- IRX3 (iroquois homeobox 3)
- ITGA5 (integrin subunit alpha 5)
- KDF1 (keratinocyte differentiation factor 1)
- KDR (kinase insert domain receptor)
- KLHL3 (kelch like family member 3)
- KRT71 (keratin 71)
- LGR4 (leucine rich repeat containing G protein-coupled receptor 4)
- LMO4 (LIM domain only 4)
- LRG1 (leucine rich alpha-2-glycoprotein 1)
- LRP2 (LDL receptor related protein 2)
- MEF2C (myocyte enhancer factor 2C)
- MESP1 (mesoderm posterior bHLH transcription factor 1)
- MET (MET proto-oncogene, receptor tyrosine kinase)
- MICAL2 (microtubule associated monooxygenase, calponin and LIM domain containing 2)
- MKS1 (MKS transition zone complex subunit 1)
- MMP12 (matrix metallopeptidase 12)
- MMP14 (matrix metallopeptidase 14)
- MSN (moesin)
- MTHFD1L (methylenetetrahydrofolate dehydrogenase (NADP+ dependent) 1 like)
- MTSS1 (MTSS I-BAR domain containing 1)
- MYO9A (myosin IXA)
- NHERF1 (NHERF family PDZ scaffold protein 1)
- NKD1 (NKD inhibitor of WNT signaling pathway 1)
- NKX3-1 (NK3 homeobox 1)
- NOG (noggin)
- NOTCH1 (notch receptor 1)
- NOTCH2 (notch receptor 2)
- NPHP3 (nephrocystin 3)
- NRARP (NOTCH regulated ankyrin repeat protein)
- OSR1 (odd-skipped related transcription factor 1)
- PAFAH1B1 (platelet activating factor acetylhydrolase 1b regulatory subunit 1)
- PAK1 (p21 (RAC1) activated kinase 1)
- PAX2 (paired box 2)
- PHACTR4 (phosphatase and actin regulator 4)
- PKD1 (polycystin 1, transient receptor potential channel interacting)
- PKD2 (polycystin 2, transient receptor potential cation channel)
- PLET1 (placenta expressed transcript 1)
- PLXNB2 (plexin B2)
- PRICKLE1 (prickle planar cell polarity protein 1)
- PTCH1 (patched 1)
- RASIP1 (Ras interacting protein 1)
- RHBDF2 (rhomboid 5 homolog 2)
- RHOA (ras homolog family member A)
- RHOB (ras homolog family member B)
- RHOC (ras homolog family member C)
- RYR2 (ryanodine receptor 2)
- SALL1 (spalt like transcription factor 1)
- SCRIB (scribble planar cell polarity protein)
- SEMA3E (semaphorin 3E)
- SH3BP1 (SH3 domain binding protein 1)
- SIX1 (SIX homeobox 1)
- SIX2 (SIX homeobox 2)
- SLC39A12 (solute carrier family 39 member 12)
- SLIT2 (slit guidance ligand 2)
- SMO (smoothened, frizzled class receptor)
- SOX17 (SRY-box transcription factor 17)
- SYNE4 (spectrin repeat containing nuclear envelope family member 4)
- TBX18 (T-box transcription factor 18)
- TBX2 (T-box transcription factor 2)
- TBX20 (T-box transcription factor 20)
- TCF21 (transcription factor 21)
- TFAP2A (transcription factor AP-2 alpha)
- TGFB1 (transforming growth factor beta 1)
- TIE1 (tyrosine kinase with immunoglobulin like and EGF like domains 1)
- TMEM59L (transmembrane protein 59 like)
- TOR1A (torsin family 1 member A)
- TRAF6 (TNF receptor associated factor 6)
- VANGL2 (VANGL planar cell polarity protein 2)
- WDR1 (WD repeat domain 1)
- WNK4 (WNK lysine deficient protein kinase 4)
- WNT10A (Wnt family member 10A)
- WT1 (WT1 transcription factor)
- ZDHHC7 (zinc finger DHHC-type palmitoyltransferase 7)
